Organism: Homo sapiens
Source: miEAA, miRPathDB Reactome mature

microRNAs (1):
hsa-miR-582-5p

microRNA set: Zinc transporters
